Pathway: Urokinase Action Pathway
Species: Rattus norvegicus
Database: SMPDB, Enrichment Map gene sets
Identifier: SMP0000284
Note: members projected from human orthologs

Genes (18):
Col1a1 F10 F12 F13a1 F13b F2 F3 F7 F8 F9 Fga Fgb Fgg Ggcx Klkb1 Plat Plg Vkorc1
